Organism: Danio rerio
Source: Gene Ontology annotations
Aspect: cellular component
Evidence codes: IBA biological aspect of ancestor; IEA electronic annotation

Genes annotated directly (4):
- eif3a: part of, IBA
- eif3f: part of, IBA
- eif3i: part of, IBA
- eif3m: part of, IEA

GO term: eukaryotic translation initiation factor 3 complex, eIF3m
An eukaryotic translation initiation factor 3 complex that contains the PCI-domain protein eIF3m.
Identifier: GO:0071541
Synonyms: eIF3m-containing eukaryotic translation initiation factor 3 complex
Parent terms: is a eukaryotic translation initiation factor 3 complex
